Organism: Mus musculus
Source: Mouse Genome Informatics, Mammalian Phenotype annotations of single-gene genotypes

Genes whose perturbation gives this phenotype (11):
- Anks6 (ankyrin repeat and sterile alpha motif domain containing 6): Anks6<tm1b(KOMP)Wtsi>/Anks6<tm1b(KOMP)Wtsi>
- B9d2 (B9 protein domain 2): B9d2<tm1a(EUCOMM)Wtsi>/B9d2<tm1a(EUCOMM)Wtsi>
- Cfap53 (cilia and flagella associated protein 53): Cfap53<em1(IMPC)Wtsi>/Cfap53<em1(IMPC)Wtsi>
- Dhx35 (DEAH-box helicase 35): Dhx35<tm1b(EUCOMM)Wtsi>/Dhx35<tm1b(EUCOMM)Wtsi>
- H13 (histocompatibility 13): H13<tm1b(KOMP)Wtsi>/H13<tm1b(KOMP)Wtsi>
- Npat (nuclear protein in the AT region): Npat<tm1b(EUCOMM)Wtsi>/Npat<tm1b(EUCOMM)Wtsi>
- Pdzk1 (PDZ domain containing 1): Pdzk1<tm2b(EUCOMM)Wtsi>/Pdzk1<tm2b(EUCOMM)Wtsi>
- Rpgrip1l (Rpgrip1-like): Rpgrip1l<tm1a(EUCOMM)Wtsi>/Rpgrip1l<tm1a(EUCOMM)Wtsi>
- Setd5 (SET domain containing 5): Setd5<tm1a(EUCOMM)Wtsi>/Setd5<+>
- Sh3pxd2a (SH3 and PX domains 2A): Sh3pxd2a<tm1b(EUCOMM)Wtsi>/Sh3pxd2a<tm1b(EUCOMM)Wtsi>
- Tcf7l2 (transcription factor 7 like 2, T cell specific, HMG box): Tcf7l2<tm1a(EUCOMM)Wtsi>/Tcf7l2<tm1a(EUCOMM)Wtsi>

Phenotype: symmetric azygos veins
presence of a pair of similar caliber azygos veins on the left and right sides
Identifier: MP:0013977
Parent terms: is a abnormal azygos vein morphology
